Organism: Danio rerio
Source: Gene Ontology annotations
Aspect: biological process
Evidence codes: ISS sequence or structural similarity

Genes annotated directly (1):
- batf (basic leucine zipper ATF-like transcription factor): involved in, ISS

GO term: T-helper 17 cell lineage commitment
The process in which a CD4-positive, alpha-beta T cell becomes committed to becoming a T-helper 17 cell, a CD4-positive, alpha-beta T cell with the phenotype RORgamma-t-positive that produces IL-17.
Identifier: GO:0072540
Synonyms: T-helper 17 cell fate commitment; Th17 cell lineage commitment; Th17 fate commitment
Parent terms: is a T-helper cell lineage commitment; part of T-helper 17 cell differentiation
